# metanephric collecting duct development

Organism: Gallus gallus
Source: Gene Ontology annotations
Aspect: biological process
Evidence codes: IEA electronic annotation

The process whose specific outcome is the progression of a collecting duct in the metanephros over time, from its formation to the mature structure. The collecting duct responds to vasopressin and aldosterone to regulate water, electrolyte and acid-base balance. The collecting duct is the final common path through which urine flows before entering the ureter and then emptying into the bladder.

Genes annotated directly: involved in, IEA (4):
AQP2, PKD1, SHH, PTCH1

Identifier: GO:0072205
Parent terms: is a collecting duct development; part of metanephros development
